Organism: Schizosaccharomyces pombe
Source: Gene Ontology annotations
Aspect: molecular function
Evidence codes: ISS sequence or structural similarity

Genes annotated directly (1):
- neo1: enables, ISS

GO term: lysophosphatidylserine flippase activity
Catalysis of the movement of a lysophosphatidylserine from the exoplasmic to the cytosolic leaflet of a membrane, using energy from the hydrolysis of ATP.
Identifier: GO:0180013
Parent terms: is a glycerophospholipid flippase activity
